Organism: Xenopus laevis
Source: Alliance of Genome Resources disease annotations
Evidence codes: IEA electronic annotation

Associated genes (2):
- kdm5c.L (lysine demethylase 5C L homeolog): implicated via orthology, IEA based on KDM5C (Hsa)
- kdm5c.S (lysine demethylase 5C S homeolog): implicated via orthology, IEA based on KDM5C (Hsa)

Disease: syndromic X-linked intellectual disability Claes-Jensen type
A syndromic X-linked intellectual disability characterized by severe intellectual deficit associated with variable clinical manifestations including spasticity, cryptorchidism, maxillary hypoplasia, alopecia areata, epilepsy, short stature, impaired speech and behavioral problems that has material basis in mutation in the KDM5C gene on chromosome Xp11.
Identifier: DOID:0060809
Synonyms: KDM5C-related condition; KDM5C-related disorder; MRXS16; MRXSCJ; MRXSJ; syndromic X-linked intellectual developmental disorder 16
Parent terms: is a syndromic X-linked intellectual disability; is a X-linked recessive disease
